Compound: GTP-14564
Species: Homo sapiens
Database: DGIdb

Targets (4):
- CSF1R (colony stimulating factor 1 receptor): inhibitor; GuideToPharmacology
- FLT3 (fms related receptor tyrosine kinase 3): inhibitor; GuideToPharmacology, JAX-CKB
- KIT (KIT proto-oncogene, receptor tyrosine kinase): inhibitor; GuideToPharmacology
- PDGFRB (platelet derived growth factor receptor beta): inhibitor; GuideToPharmacology
